# PINK1 (PTEN induced kinase 1)

Organism: Homo sapiens
Source: KEA3, STRING library
Content: functional partners from STRING

Associated proteins (1087):
A1BG-AS1, AADAC, ABCA7, ABCD3, ABL1, ABTB1, ACHE, ACMSD, ACO1, ACO2, ACP6, ACTB, ACTG1, ADGB, ADH1C, ADORA2B, ADRM1, AFG2A, AFG2B, AFG3L2, AFP, AGO1, AGO2, AIF1, AIFM1,
AIMP2, AKAP1, AKT1, AKT2, AKT3, ALB, ALDH1A1, ALDH2, ALS2, AMBRA1, AMFR, ANGPT2, ANKHD1, ANKIB1, ANKRD17, ANKRD20A1, ANOS1, ANXA5, APAF1, APLP1, APLP2, APOE, APP, APPL2, AR,
ARFGAP1, ARFGAP3, ARIH1, ARMC10, ARMCX3, ATAD2B, ATF3, ATF4, ATF5, ATF6, ATG10, ATG101, ATG12, ATG13, ATG14, ATG16L1, ATG16L2, ATG3, ATG4A, ATG4B, ATG4C, ATG4D, ATG5, ATG7, ATG9A,
ATIC, ATM, ATN1, ATP13A1, ATP13A2, ATP13A3, ATP1A3, ATP5F1A, ATP5F1B, ATP5F1C, ATP5IF1, ATXN1, ATXN2, ATXN3, ATXN7, AUP1, B4GALT1, B4GALT2, B4GALT3, B4GALT4, B4GALT5, B4GALT6, BACE1, BAG1, BAG2,
BAG3, BAG4, BAG5, BAK1, BANF1, BAP1, BAX, BCAP31, BCHE, BCL2, BCL2L1, BCL2L11, BCL2L13, BCL2L2, BCS1L, BDNF, BECN1, BIRC8, BLTP3B, BNIP1, BNIP3, BNIP3L, BOK, BRAP, BRCA1,
BST1, BUB1, BUB1B, C19orf12, C2CD4C, C9orf72, CACNA1A, CACNA1D, CACNA1S, CALB1, CALCOCO2, CALR, CALU, CAMK1, CAMK1D, CAMK1G, CAMK2N1, CAMK4, CANX, CAPN1, CAPN10, CAPN11, CAPN12, CAPN13, CAPN14,
CAPN15, CAPN2, CAPN3, CAPN5, CAPN6, CAPN7, CAPN8, CAPN9, CASP1, CASP3, CASP7, CASP8, CASP9, CAT, CAV1, CCDC182, CCDC62, CCDC85A, CCN1, CCR7, CD151, CD27, CD300C, CDC34, CDC37,
CDIPT, CDK1, CDK5, CDK5R1, CDKN1A, CDKN1B, CDKN2A, CENPE, CENPF, CEP85, CERS2, CERS4, CERS5, CERS6, CFAP157, CFAP410, CHCHD10, CHCHD2, CHM, CHMP2B, CHRNA4, CHRNB2, CIAO3, CISD1, CISD2,
CIT, CLEC16A, CLPP, CLU, CLUH, CNTLN, COASY, COL16A1, COMT, COPS8, COQ10A, COQ10B, COQ2, COQ7, COQ8A, COX10, COX4I1, COX4I2, COX8A, COXFA4, CRB1, CRB2, CREB1, CRLS1, CRYZ,
CS, CSF1R, CSN2, CSNK1A1, CTNNB1, CTRL, CTSB, CTSD, CUL1, CYBB, CYCS, CYP1A2, CYP2D6, DAP, DAXX, DCAF17, DCK, DCTN1, DCTN5, DDC, DDIT3, DDIT4, DDOST, DECR1, DENR,
DGKQ, DGUOK, DIABLO, DISC1, DLG4, DLGAP5, DNAJB1, DNAJB2, DNAJC13, DNAJC16, DNAJC5, DNAJC6, DNM1, DNM1L, DNM2, DNM3, DPYSL2, DRAM1, DRD1, DRD2, DRD3, DRD4, DRD5, DVL1, DVL2,
DVL3, DYRK1A, EFCAB6, EGF, EGFR, EIF2AK1, EIF2AK2, EIF2AK3, EIF2AK4, EIF4E, EIF4E1B, EIF4EBP1, EIF4EBP2, EIF4EBP3, EIF4G1, ELAVL1, ELAVL2, ELAVL3, ELAVL4, ELFN2, ELP1, EN1, ENDOG, EPAS1, EPB42,
EPM2A, EPS15, ERN1, ESPN, EVA1A, EXOG, F13A1, FABP4, FAM43B, FAS, FASLG, FBXL13, FBXO32, FBXO7, FBXW7, FDFT1, FGF20, FGFR1, FGFR2, FGFR3, FGFR4, FH, FHIT, FIBCD1, FIS1,
FJX1, FKBP8, FLT1, FLT4, FMN1, FMR1, FOXA2, FOXM1, FOXO1, FOXO3, FOXO4, FST, FTH1, FTHL17, FTL, FTMT, FUNDC1, FUS, FXN, FYCO1, GABARAP, GABARAPL1, GABARAPL2, GABPB1, GABRB2,
GADD45A, GAK, GAPDH, GBA1, GCH1, GDAP1, GDNF, GFAP, GIGYF2, GLIS3, GLOD4, GLRX, GLRX2, GPAM, GPATCH2L, GPNMB, GPR37, GPRIN3, GPX1, GPX4, GRINA, GRN, GSK3A, GSK3B, GSR,
GSTA1, GSTA2, GSTA3, GSTA4, GSTA5, GSTM1, GSTM2, GSTM3, GSTM4, GSTM5, GSTO1, GSTO2, GSTP1, GZMM, H3-7, HAGH, HAP1, HDAC10, HDAC4, HDAC5, HDAC6, HIF1A, HIF3A, HIP1R, HK1,
HK2, HLA-DQA1, HLA-DQA2, HLA-DRA, HLA-DRB5, HM13, HMGB1, HMOX1, HPGDS, HPSE, HRAS, HSD17B10, HSH2D, HSP90AA1, HSP90AB1, HSP90B1, HSPA1A, HSPA1B, HSPA1L, HSPA4, HSPA5, HSPA8, HSPA9, HSPB1, HSPB2,
HSPB3, HSPB8, HSPBP1, HSPD1, HTR2A, HTRA1, HTRA2, HTRA3, HTRA4, HTT, HUWE1, IFNG, IGDCC3, IGF1, IGF1R, IKBKB, IKBKG, IL10, IL18, IL1B, IL2, IL4I1, IL6, IL7, IMMT,
IMP3, INF2, INS, IPMK, IRAK1, IREB2, IRGM, IRS1, IRS2, IRS4, ITPKA, ITPKB, ITPKC, ITPR1, ITPR3, JAG1, JAG2, JUN, KARS1, KCNJ6, KDR, KEAP1, KIF11, KIF1A, KIF1B,
KIF5A, KIF5B, KIF5C, KIFC2, KIT, KLF4, KLHL20, KRAS, LAMP1, LAMP2, LARS2, LCLAT1, LETM1, LGALS4, LIG1, LIG3, LIG4, LMX1A, LMX1B, LONP1, LONP2, LRPPRC, LRRC47, LRRC66, LRRK1,
LRRK2, LRSAM1, LY6E, MANF, MAOA, MAOB, MAP1A, MAP1B, MAP1LC3A, MAP1LC3B, MAP1LC3B2, MAP1LC3C, MAP2, MAP3K10, MAP3K5, MAP3K7, MAPK1, MAPK14, MAPK3, MAPK8, MAPK9, MAPKAP1, MAPKAPK2, MAPKAPK3, MAPT,
MARCHF5, MARK2, MAST1, MAVS, MBP, MC1R, MCAT, MCCC1, MCL1, MCOLN1, MCU, MCUR1, MEF2C, MEF2D, MFF, MFN1, MFN2, MGAM, MGARP, MIB1, MIB2, MICU1, MICU2, MIDN, MIEF1,
MIEF2, MIOX, MITF, MLKL, MLST8, MOCS3, MRAP, MRPL42, MSN, MT-ATP6, MT-CO1, MT-CO2, MT-CO3, MT-CYB, MT-ND1, MT-ND2, MT-ND3, MT-ND4, MT-ND4L, MT-ND5, MT-ND6, MTDH, MTERF3, MTFP1, MTFR1,
MTIF3, MTOR, MUL1, MX1, MX2, MYC, MYO19, NAE1, NAPEPLD, NAT2, NBR1, NCS1, NDFIP2, NDUFA1, NDUFA10, NDUFA13, NDUFA5, NDUFA9, NDUFAF1, NDUFAF6, NDUFB5, NDUFB6, NDUFB8, NDUFS1, NDUFS2,
NDUFS3, NDUFS4, NDUFS7, NDUFS8, NDUFV1, NDUFV2, NDUFV3, NECAB2, NECAB3, NECAP2, NEDD4, NEDD4L, NEDD8, NEFL, NFE2L1, NFE2L2, NGF, NIPAL3, NKRF, NLRP3, NOC2L, NONO, NOS1, NOS3, NOTCH1,
NOTCH2, NOTCH2NLA, NOTCH3, NOX1, NOX4, NPLOC4, NPS, NPTX2, NQO1, NR4A2, NRF1, NRTN, NSF, NSMCE3, NUCKS1, OGDH, OMA1, OPA1, OPA3, OPTN, OTC, OTUB1, P4HB, PACRG, PACS2,
PANK2, PARK7, PARL, PARP1, PAX3, PAX7, PBX1, PDCD1LG2, PDGFRB, PDHB, PDIA3, PDIK1L, PDK1, PDK2, PDK4, PDSS1, PDXK, PEX5, PEX6, PGAM5, PHB1, PHB2, PI3, PI4K2A, PI4KB,
PIAS2, PID1, PIDD1, PIGO, PIK3C3, PIK3CA, PIK3CB, PIK3CD, PIK3CG, PIK3R1, PIK3R2, PIK3R3, PIK3R4, PITHD1, PITX3, PLA2G6, PLEKHM1, PLK1, PLSCR3, PM20D1, PMAIP1, PMPCA, PMPCB, PNCK, PNPLA2,
PNPT1, POLG, POLR1C, POLRMT, POTEF, POU5F1, PPARG, PPARGC1A, PPID, PPIF, PPP1R1B, PRDX1, PRDX2, PRDX3, PRDX6, PRKDC, PRKN, PRMT1, PRNP, PROM2, PSEN1, PSEN2, PSMA2, PSMA7, PSMC6,
PSMD1, PSMD2, PSMD9, PSMF1, PTDSS1, PTEN, PTGDS, PTGS2, PTPRC, RAB1A, RAB29, RAB32, RAB39B, RAB3A, RAB3B, RAB42, RAB5A, RAB5B, RAB7A, RAB7B, RAB8A, RABGEF1, RAG1, RALB, RANBP2,
RB1CC1, RBFOX3, RBX1, RELN, RET, RETREG1, RETREG3, RGS4, RHBDF1, RHBDF2, RHBDL1, RHBDL2, RHBDL3, RHEB, RHOD, RHOF, RHOT1, RHOT2, RICTOR, RING1, RIPK1, RIPK3, RIPK4, RIT2, RMDN3,
RNASEL, RNF112, RNF185, RNF19A, RNF31, RNF41, RNF7, RPS15, RPS27A, RPS6, RPS6KB1, RPS6KB2, RPS9, RPTOR, RTL10, RUBCN, SAE1, SAMM50, SARM1, SCARB2, SCO2, SDHA, SDHB, SDHC, SEMA5A,
SEPTIN4, SEPTIN5, SESN2, SFPQ, SGK1, SGK2, SGK3, SH3GL1, SH3GL2, SH3GL3, SH3GLB1, SH3GLB2, SHARPIN, SHC1, SHH, SIAH1, SIAH2, SIAH3, SIGMAR1, SIRT1, SIRT2, SIRT3, SIRT4, SIRT5, SIRT6,
SIRT7, SKP1, SLC11A2, SLC18A2, SLC25A10, SLC25A11, SLC25A12, SLC25A14, SLC25A25, SLC25A27, SLC25A30, SLC25A4, SLC25A6, SLC2A1, SLC41A1, SLC45A3, SLC6A3, SLC6A4, SLC8A1, SLC8B1, SMCR8, SMDT1, SMG1, SMN1, SMN2,
SMPD1, SMURF1, SNCA, SNCAIP, SNCB, SNCG, SNPH, SNTA1, SOCS4, SOCS7, SOD1, SOD2, SOD3, SORL1, SOX2, SPAST, SPATA18, SPG11, SPG7, SPINK14, SPR, SPRY2, SQSTM1, SRC, SREBF1,
SRGAP2, SRGAP3, SRI, SSBP1, ST13, STAT3, STAT5A, STBD1, STK32A, STK32B, STK32C, STK35, STK38, STK38L, STK39, STOM, STUB1, STX17, STX1B, SUMO1, SURF1, SYBU, SYNGR3, SYNJ1, SYP,
SYT11, SYT12, TAF4, TAFAZZIN, TARDBP, TAX1BP1, TBC1D15, TBC1D17, TBK1, TBP, TBX15, TECPR1, TFAM, TFB1M, TFB2M, TFDP1, TFE3, TFEB, TGM1, TGM2, TGM4, TGM5, TGM6, TGM7, TH,
TIE1, TIGAR, TIGD3, TIMM17A, TIMM21, TIMM23, TIMM23B, TIMM44, TIMM8A, TK2, TLR1, TLR10, TLR2, TLR3, TLR4, TLR5, TLR6, TLR7, TLR8, TLR9, TMEM106B, TMEM175, TMEM230, TMEM97, TNF,
TNS1, TNS2, TNS3, TNS4, TOLLIP, TOMM20, TOMM20L, TOMM22, TOMM40, TOMM40L, TOMM5, TOMM6, TOMM7, TOMM70, TOR1A, TP53, TP53INP1, TPPP, TPRG1L, TRAF6, TRAK1, TRAK2, TRAP1, TRAPPC4, TREM2,
TRIM63, TSC2, TSPAN11, TSPO, TUBA1A, TUBB, TUBB4A, TWNK, TXN, TXN2, TXNRD2, TYMP, TYSND1, UBA1, UBA2, UBA3, UBA5, UBA52, UBA6, UBA7, UBB, UBBP4, UBC, UBD, UBE2A,
UBE2D2, UBE2E1, UBE2E2, UBE2I, UBE2J1, UBE2J2, UBE2K, UBE2L3, UBE2L6, UBE2M, UBE2N, UBE2S, UBE2V1, UBE3A, UBE3B, UBIAD1, UBL3, UBL5, UBL7, UBQLN1, UBQLN2, UBR2, UBXN6, UCHL1, UCP1,
UCP2, UCP3, ULK1, ULK2, ULK3, UQCC2, UQCRC1, UQCRC2, UQCRFS1, USP15, USP2, USP22, USP27X, USP3, USP30, USP32, USP35, USP44, USP48, USP49, USP51, USP6, USP8, UVRAG, UXT,
VAMP2, VAMP7, VAPA, VAPB, VASN, VCP, VDAC1, VDAC2, VDAC3, VIM, VMP1, VPS13C, VPS26A, VPS29, VPS35, VPS37C, VPS39, WBP1L, WDFY3, WDR45, WDTC1, WIPI1, WIPI2, WWOX, XBP1,
XPA, YME1L1, YWHAE, YWHAQ, ZBTB39, ZFAND4, ZFYVE1, ZMPSTE24, ZNF543, ZNF606, ZNF746, ZNRF1
